TAOK3 (Homo sapiens): relations recorded in MSigDB transcription factor motif sets

TAOK3 has its expression controlled by E2F1; ESRRA; FOXA1; HNF4A; LEF1; NF1; NR1H4; PITX2; REST; RXRB; SP1.